Organism: Rattus norvegicus
Source: Gene Ontology annotations
Aspect: molecular function
Evidence codes: IBA biological aspect of ancestor; IEA electronic annotation; ISO sequence orthology; ISS sequence or structural similarity

Genes annotated directly (8):
- Tnks (tankyrase): enables, ISO
- Parp16 (poly (ADP-ribose) polymerase family, member 16): enables, ISS; ISO
- Parp1 (poly (ADP-ribose) polymerase 1): enables, ISS; IEA; ISO
- Parp2 (poly (ADP-ribose) polymerase 2): enables, ISO
- Parp12 (poly (ADP-ribose) polymerase family, member 12): enables, IBA; IEA; ISO
- Tiparp (TCDD-inducible poly(ADP-ribose) polymerase): enables, IBA; IEA; ISO
- Parp11 (poly (ADP-ribose) polymerase family, member 11): enables, IBA; IEA; ISO
- Parp4 (poly (ADP-ribose) polymerase family, member 4): enables, ISO

Genes annotated directly: enables, IEA; ISO (6):
- Sirt6 (sirtuin 6)
- Parp14 (poly (ADP-ribose) polymerase family, member 14)
- Tnks2 (tankyrase 2)
- Parp3 (poly (ADP-ribose) polymerase family, member 3)
- Parp10 (poly (ADP-ribose) polymerase family, member 10)
- Parp8 (poly (ADP-ribose) polymerase family, member 8)

Shown not to apply (1):
- Zc3hav1 (zinc finger CCCH-type containing, antiviral 1): enables, ISS; ISO

Further genes annotated to more specific terms (9):
- Art2b (ADP-ribosyltransferase 2b)
- Art1 (ADP-ribosyltransferase 1)
- Art4 (ADP-ribosyltransferase 4)
- Art3 (ADP-ribosyltransferase 3)
- Sirt4 (sirtuin 4)
- Art5 (ADP-ribosyltransferase 5)
- Parp9 (poly (ADP-ribose) polymerase family, member 9)
- Arf4 (ARF GTPase 4)
- Parp6 (poly (ADP-ribose) polymerase family, member 6)

GO term: NAD+-protein mono-ADP-ribosyltransferase activity
Catalysis of the reaction: amino acyl-[protein] + NAD+ = H+ + (ADP-D-ribosyl)-amino acyl-[protein] + nicotinamide.
Identifier: GO:1990404
Synonyms: protein ADP-ribosylase activity; protein mono-ADP-ribosyltransferase activity
Parent terms: is a pentosyltransferase activity; is a catalytic activity, acting on a protein
Child terms with annotated genes: NAD+-protein-arginine ADP-ribosyltransferase activity (7); NAD+-protein-C-terminal glycine ADP-ribosyltransferase activity (1); NAD+-protein-cysteine ADP-ribosyltransferase activity (6); NAD+-protein-lysine ADP-ribosyltransferase activity (5); NAD+-protein-serine ADP-ribosyltransferase activity (2); NAD+-protein-aspartate ADP-ribosyltransferase activity (9); NAD+-protein-glutamate ADP-ribosyltransferase activity (8); NAD+-protein-tyrosine ADP-ribosyltransferase activity (1); NAD+-protein-histidine ADP-ribosyltransferase activity (1)
